Organism: Drosophila melanogaster
Source: FlyEnrichr library GO Biological Process GeneRIF Predicted zscore
Set type: genes predicted for the term from their co-expression with genes already linked to it

Genes (98):
14-3-3zeta, 2mit, 5-HT1A, 5-HT2B, Actbeta, AGO1, Alk, alphaSnap, aPKC, Aplip1, Appl, AstC-R2, beat-Ia, CASK, cmpy, comm, Csp, ctp, Dd, Ddc, Dlip3, dnc, dock, Dop1R1, Dop1R2,
Drep4, eIF4EHP, elav, EndoB, Eph, ey, fuss, fwe, fzr, GABPI, Galphao, Gfrl, hook, Hr51, Hs3st-A, Hs3st-B, jeb, Klp64D, Lar, Lis-1, Lrp4, mei-P26, mGluR, miple1, Mkp3,
Mlf, Nep3, Nf-YB, Nlg2, Nlg3, nSyb, Oamb, Octalpha2R, pan, Pc, pHCl-1, PIP4K, Pka-C1, Plc21C, pre-mod(mdg4)-AD, Pten, Pur-alpha, put, r2d2, Rab14, Rab3, Rab4, RabX4, Rbfox1, rl,
Rtnl1, S6kII, Schip1, Sema1a, Shal, shi, skl, Snap25, sNPF, sr, Suv3, Syt4, TBPH, Ten-a, TkR86C, Tob, Toll-6, tow, toy, Vhl, Yeti, Ykt6, Zyx

Gene set: muscle fiber development (GO:0048747)
